# ectoderm

Organism: Drosophila melanogaster
Source: Alliance of Genome Resources curated wild-type expression
Further genes annotated only to more specific terms: 900

Outermost germ layer of the embryo (Campos-Ortega and Hartenstein, 1997). It is formed from the ectoderm anlage, which includes the cells of the cellular blastoderm monolayer that do not invaginate during gastrulation (Campos-Ortega and Hartenstein, 1997).

Genes expressed here (145):
- Abd-B (Abdominal B): (embryonic stage, immunohistochemistry) PMID:2575066; (embryonic stage 11, in situ reporter) PMID:7600996
- ac (achaete): (embryonic stage 8, RNA in situ) PMID:1618155; (third instar larval stage, immunohistochemistry) PMID:2044964; 2 more
- alpha-Cat (alpha Catenin): (embryonic stage 8, immunohistochemistry) PMID:8501118; (embryonic stage 17, immunohistochemistry) PMID:8501118; 16 more
- Alr (Augmenter of liver regeneration): (embryonic stage 4, RNA in situ) PMID:18485344; (embryonic stage 5, RNA in situ) PMID:18485344; 4 more
- Antp (Antennapedia): (embryonic stage 14, in situ reporter) PMID:7907545; (embryonic stage 13, in situ reporter) PMID:7907545; 7 more
- aop (anterior open): (embryonic stage 11, immunohistochemistry) PMID:10079364; (embryonic stage 12, immunohistochemistry) PMID:10079364; 1 more
- aPKC (atypical protein kinase C): (embryonic stage 8, RNA in situ) PMID:10995441; (embryonic stage 6, RNA in situ) PMID:10995441; 1 more
- ara (araucan): (embryonic stage 10, immunohistochemistry) PMID:24086746; (embryonic stage 11, immunohistochemistry) PMID:21811416
- Atx-1 (Ataxin 1): (embryonic stage 7, RNA in situ) PMID:16122429; (embryonic stage 11, RNA in situ) PMID:16122429; 6 more
- Aven (Apoptosis and caspase activation inhibitor): (embryonic stage 13, RNA in situ) PMID:21368576
- bib (big brain): (embryonic stage 10, RNA in situ) PMID:1692392; (embryonic stage 17, immunohistochemistry) PMID:9367444; 23 more
- Bili (Band4.1 inhibitor LRP interactor): (embryonic stage 5, RNA in situ) PMID:19572019; (embryonic stage 6, RNA in situ) PMID:19572019
- blot (bloated tubules): (embryonic stage 6, RNA in situ) PMID:10433833; (embryonic stage 5, RNA in situ) PMID:10433833
- brk (brinker): (embryonic stage 5, in situ reporter) PMID:24044892; (embryonic stage 4, in situ reporter) PMID:24044892; 9 more
- Btk (Bruton tyrosine kinase): (early extended germ band stage, RNA in situ) PMID:2129225; (embryonic stage 8, RNA in situ) PMID:2129225; 3 more
- caup (caupolican): (embryonic stage 11, immunohistochemistry) PMID:21811416; (embryonic stage 10, immunohistochemistry) PMID:24086746
- ci (cubitus interruptus): (extended germ band stage, RNA in situ) PMID:2166702; (embryonic stage, transcript expression) PMID:2166702
- cno (canoe): (embryonic stage 10, northern) PMID:7698650
- cold (coiled): (embryonic stage 7, RNA in situ) PMID:21423573; (embryonic stage 9, RNA in situ) PMID:21423573; 2 more
- crb (crumbs): (embryonic stage, protein expression) PMID:2344615
- D (Dichaete): (embryonic stage 14, immunohistochemistry) PMID:11731252; (embryonic stage 15, immunohistochemistry) PMID:11731252; 11 more
- dally (division abnormally delayed): (embryonic stage 8, RNA in situ) PMID:10421372
- dap (dacapo): (embryonic stage, RNA in situ) PMID:8980229
- Delta (delta): (embryonic stage, in situ reporter) PMID:9409832; (embryonic stage 9, RNA in situ) PMID:2128477; 2 more
- Dfd (Deformed): (embryonic stage 5, immunohistochemistry)
- Dg (Dystroglycan): (embryonic stage 10, immunohistochemistry) PMID:18820475; (embryonic stage 9, immunohistochemistry) PMID:18820475
- Dgkepsilon (Diacyl glycerol kinase epsilon): (embryonic stage 9, RNA in situ) PMID:11336805
- dimm (dimmed): (embryonic stage 11, immunohistochemistry) PMID:18365028; (embryonic stage 13, immunohistochemistry) PMID:18365028; 2 more
- dlt (discs lost): (embryonic stage, immunohistochemistry) PMID:10102271
- Doa (Darkener of apricot): (embryonic stage 11, RNA in situ) PMID:11014821; (embryonic stage 11, immunohistochemistry) PMID:11014821; 2 more
- Doc1 (Dorsocross1): (embryonic stage 13, immunohistochemistry) PMID:12783790; (embryonic stage 14, immunohistochemistry) PMID:12783790; 8 more
- Doc2 (Dorsocross2): (embryonic stage 15, immunohistochemistry) PMID:12783790; (late extended germ band stage, immunohistochemistry) PMID:12783790; 8 more
- Doc3 (Dorsocross3): (embryonic stage 11, immunohistochemistry) PMID:12783790; (embryonic stage 15, immunohistochemistry) PMID:12783790; 8 more
- Dys (Dystrophin): (embryonic stage 16, RNA in situ) PMID:11223239
- E(spl)m4-BFM (Enhancer of split m4, Bearded family member): (embryonic stage 7, northern) PMID:16453817; (embryonic stage 8, northern) PMID:16453817; 4 more
- E(spl)m5-HLH (Enhancer of split m5, helix-loop-helix): (embryonic stage 9, northern) PMID:16453817; (early extended germ band stage, northern) PMID:16453817; 4 more
- E(spl)m7-HLH (Enhancer of split m7, helix-loop-helix): (embryonic stage 11, northern) PMID:16453817; (embryonic stage 10, northern) PMID:16453817; 4 more
- E(spl)m8-HLH (Enhancer of split m8, helix-loop-helix): (early extended germ band stage, northern) PMID:16453817; (embryonic stage 10, northern) PMID:16453817; 4 more
- Egfr (Epidermal growth factor receptor): (embryonic stage 6, RNA in situ) PMID:1674921; (embryonic stage 9, RNA in situ) PMID:1674921; 6 more
- emc (extra macrochaetae): (embryonic stage 8, northern) PMID:7947322; (embryonic stage 7, northern) PMID:7947322; 4 more
- emp (epithelial membrane protein): (dorsal closure stage, RNA in situ) PMID:7693949; (embryonic stage 11, RNA in situ) PMID:7693949; 6 more
- ems (empty spiracles): (embryonic stage, immunohistochemistry) PMID:2576012
- en (engrailed): (embryonic stage, protein expression) PMID:1879348
- esg (escargot): (embryonic stage 8, in situ reporter) PMID:1571289; (embryonic stage, northern) PMID:1571289; 1 more
- exd (extradenticle): (embryonic stage 16, immunohistochemistry) PMID:11156989; (embryonic stage 15, immunohistochemistry) PMID:11156989
- Fas1 (Fasciclin 1): (embryonic stage 13, immunohistochemistry) PMID:1638985; (embryonic stage 13, RNA in situ) PMID:1638985; 2 more
- Fas2 (Fasciclin 2): (embryonic stage, immunohistochemistry) PMID:1913818
- fax (failed axon connections): (embryonic stage, RNA in situ) PMID:8647396
- ft (fat): (embryonic stage, RNA in situ) PMID:1959133
- ftz (fushi tarazu): (embryonic stage 10, in situ reporter) PMID:2887293; (embryonic stage 11, in situ reporter) PMID:2887293; 1 more
- fus (fusilli): (embryonic stage 13, RNA in situ) PMID:11133153
- gbb (glass bottom boat): (embryonic stage 6, RNA in situ) PMID:1601181; (late extended germ band stage, RNA in situ) PMID:1601181; 14 more
- gkt (glaikit): (embryonic stage 7, RNA in situ) PMID:10940635
- glec (gliolectin): (embryonic stage 14, RNA in situ) PMID:8631270; (embryonic stage 12, RNA in situ) PMID:8631270; 3 more
- gsb (gooseberry): (embryonic stage 10, RNA in situ) PMID:3123319; (late extended germ band stage, RNA in situ) PMID:3123319; 7 more
- H2.0 (Homeodomain protein 2.0): (embryonic stage 14, northern) PMID:2901348; (dorsal closure stage, northern) PMID:2901348; 5 more
- hry (hairy): (embryonic stage 9, in situ reporter) PMID:8223268; (embryonic stage 8, in situ reporter) PMID:8223268; 4 more
- Hsp22 (Heat shock protein 22): (embryonic stage 11, RNA in situ) PMID:11035778
- hth (homothorax): (embryonic stage 12, protein expression) PMID:9463350; (embryonic stage 9, protein expression) PMID:9463350; 32 more
- Ilk (Integrin linked kinase): (embryonic stage 12, RNA in situ) PMID:11238456; (extended germ band stage, RNA in situ) PMID:11238456; 9 more
- ImpE2 (Ecdysone-inducible gene E2): (embryonic stage 16, immunohistochemistry) PMID:2115480; (embryonic stage 16, RNA in situ) PMID:2115480; 2 more
- Inx3 (Innexin 3): (embryonic stage 12, immunohistochemistry) PMID:23894431; (embryonic stage 13, immunohistochemistry) PMID:23894431; 1 more
- jing (jing): (embryonic stage, in situ reporter) PMID:21061019
- jumu (jumeau): (embryonic stage 11, immunohistochemistry) PMID:10887088; (embryonic stage 7, immunohistochemistry) PMID:10887088; 4 more
- kis (kismet): (embryonic stage, in situ reporter)
- Kr (Kruppel): (embryonic stage 14, in situ reporter) PMID:7700357; (late extended germ band stage, in situ reporter) PMID:7700357; 10 more
- l(1)sc (lethal of scute): (embryonic stage, RNA in situ) PMID:16453781
- l(2)01482 (lethal (2) 01482): (embryonic stage 10, in situ reporter); (embryonic stage 14, in situ reporter); 12 more
- lab (labial): (embryonic stage 9, immunohistochemistry) PMID:12835380; (embryonic stage, in situ reporter); 2 more
- LanA (Laminin A): (embryonic stage, RNA in situ) PMID:2808533
- LanB1 (LanB1): (embryonic stage, RNA in situ) PMID:2808533
- LanB2 (Laminin B2): (embryonic stage, RNA in situ) PMID:2808533
- larp (La related protein): (embryonic stage 12, immunohistochemistry) PMID:10878606; (embryonic stage 11, immunohistochemistry) PMID:10878606; 2 more
- lbe (ladybird early): (embryonic stage 13, RNA in situ) PMID:9006070; (embryonic stage 13, immunohistochemistry) PMID:9006070
- lbl (ladybird late): (embryonic stage 13, immunohistochemistry) PMID:9006070; (embryonic stage 13, RNA in situ) PMID:9006070
- link (link): (embryonic stage 12, RNA in situ) PMID:22537497
- lncRNA:CR43617 (long non-coding RNA:CR43617): (embryonic stage 10, RNA in situ) PMID:30393032
- lncRNA:CR46451 (long non-coding RNA:CR46451): (embryonic stage 10, RNA in situ) PMID:30393032
- lola (longitudinals lacking): (embryonic stage 11, RNA in situ) PMID:12897787
- mam (mastermind): (embryonic stage 8, RNA in situ) PMID:1901287; (embryonic stage 8, immunohistochemistry) PMID:8725234; 1 more
- mbc (myoblast city): (embryonic stage 12, northern) PMID:9245788; (early extended germ band stage, northern) PMID:9245788; 7 more
- Med (Medea): (embryonic stage 14, RNA in situ) PMID:9502724
- melt (melted): (embryonic stage 14, RNA in situ) PMID:11102367; (embryonic stage 15, RNA in situ) PMID:11102367; 2 more
- mew (multiple edematous wings): (embryonic stage, RNA in situ) PMID:8240969
- mgl (Megalin): (larval stage, immunohistochemistry) PMID:21138977; (embryonic stage, immunohistochemistry) PMID:21138977
- mir-8 (mir-8 stem loop): (embryonic stage 13, RNA in situ) PMID:16330759; (embryonic stage 12, RNA in situ) PMID:16330759
- mirr (mirror): (embryonic stage 10, immunohistochemistry) PMID:24086746; (embryonic stage 11, immunohistochemistry) PMID:24086746
- Mnn1 (Menin 1): (embryonic stage 13, RNA in situ) PMID:11223240; (embryonic stage 11, RNA in situ) PMID:11223240; 2 more
- Myc (Myc): (embryonic stage 10, RNA in situ) PMID:15304339; (embryonic stage 8, RNA in situ) PMID:15304339; 2 more
- neur (neuralized): (embryonic stage 10, RNA in situ) PMID:1717258; (embryonic stage 8, RNA in situ) PMID:1717258; 4 more
- noc (no ocelli): (embryonic stage 6, RNA in situ) PMID:12117809; (embryonic stage 6, RNA in situ) PMID:8289824; 2 more
- Notum (notum): (embryonic stage, RNA in situ) PMID:22115527
- nrv2 (nervana 2): (embryonic stage 16, in situ reporter) PMID:17178401
- Nrx-IV (Neurexin IV): (embryonic stage 16, in situ reporter) PMID:17178401
- Nsf2 (N-ethylmaleimide-sensitive factor 2): (early extended germ band stage, RNA in situ) PMID:7624376; (embryonic stage 9, RNA in situ) PMID:7624376; 3 more
- nub (nubbin): (embryonic stage, transcript expression) PMID:1881906
- nullo (nullo): (embryonic stage, in situ reporter) PMID:23525000
- opa (odd paired): (embryonic stage 6, RNA in situ) PMID:7781900
- Optix (optix): (embryonic stage 12, RNA in situ) PMID:9724757
- pbl (pebble): (embryonic stage 17, RNA in situ) PMID:10640710; (embryonic stage 16, RNA in situ) PMID:10640710; 2 more
- pdm2 (POU domain protein 2): (embryonic stage, transcript expression) PMID:1881906; (gastrula stage, transcript expression) PMID:1680380
- PDZ-GEF (PDZ domain-containing guanine nucleotide exchange factor): (embryonic stage 14, in situ reporter) PMID:17846121; (embryonic stage 15, in situ reporter) PMID:17846121; 1 more
- ph-p (polyhomeotic proximal): (embryonic stage, RNA in situ) PMID:8541220
- prg (piragua): (gastrula stage, RNA in situ) PMID:28011160; (gastrula stage, immunohistochemistry) PMID:28011160; 28 more
- Pvr (PDGF- and VEGF-receptor related): (embryonic stage 17, immunohistochemistry) PMID:15056618; (embryonic stage 14, immunohistochemistry) PMID:15056618; 2 more
- pyr (pyramus): (embryonic stage 8, RNA in situ) PMID:15084280; (embryonic stage 8, RNA in situ) PMID:19158183; 3 more
- rdx (roadkill): (embryonic stage 11, RNA in situ) PMID:10075848
- rho (rhomboid): (embryonic stage, in situ reporter) PMID:8951053; (embryonic stage 5, in situ reporter) PMID:15128669
- robo2 (roundabout 2): (embryonic stage 13, immunohistochemistry) PMID:15296748; (embryonic stage 14, immunohistochemistry) PMID:15296748; 1 more
- rst (roughest): (embryonic stage, in situ reporter)
- sc (scute): (third instar larval stage, immunohistochemistry) PMID:2044964; (embryonic stage, transcript expression) PMID:16453781
- Scr (Sex combs reduced): (embryonic stage, transcript expression) PMID:1846092; (embryonic stage 5, immunohistochemistry) PMID:7498737; 1 more
- scrt (scratch): (embryonic stage 11, RNA in situ) PMID:7557390; (embryonic stage 10, RNA in situ) PMID:7557390
- Sema1b (Semaphorin 1b): (embryonic stage 14, northern) PMID:10704872; (embryonic stage 13, northern) PMID:10704872; 2 more
- Sema5c (Semaphorin 5c): (blastoderm stage, northern) PMID:10704872
- sgg (shaggy): (embryonic stage 6, RNA in situ) PMID:2113617; (embryonic stage 8, RNA in situ) PMID:2113617; 1 more
- Shark (SH2 ankyrin repeat kinase): (early extended germ band stage, RNA in situ) PMID:10716948; (embryonic stage 11, RNA in situ) PMID:10716948; 3 more
- shf (shifted): (embryonic stage 11, RNA in situ) PMID:24068944; (embryonic stage 10, RNA in situ) PMID:24068944
- shg (shotgun): (embryonic stage, immunohistochemistry) PMID:12163402; (embryonic stage, in situ reporter)
- shn (schnurri): (embryonic stage 8, RNA in situ) PMID:7774017; (embryonic stage 10, RNA in situ) PMID:7774017; 1 more
- sktl (skittles): (embryonic stage 12, northern) PMID:9347916; (embryonic stage 13, northern) PMID:9347916
- sli (slit): (embryonic stage 6, RNA in situ) PMID:3144436; (embryonic stage 10, RNA in situ) PMID:3144436
- sog (short gastrulation): (embryonic stage 5, immunohistochemistry) PMID:11782317
- Sox21b (Sox21b): (embryonic stage 16, RNA in situ) PMID:11731252; (dorsal closure stage, RNA in situ) PMID:11731252; 5 more
- Stat92E (Signal-transducer and activator of transcription protein at 92E): (embryonic stage 10, RNA in situ) PMID:19217429; (embryonic stage 9, RNA in situ) PMID:19217429
- stg (string): (embryonic stage, in situ reporter) PMID:9409832
- Stim (Stromal interaction molecule): (early extended germ band stage, RNA in situ) PMID:18950512; (embryonic stage 9, RNA in situ) PMID:18950512; 7 more
- Syx1A (Syntaxin 1A): (embryonic stage 15, immunohistochemistry) PMID:7834751; (embryonic stage 9, immunohistochemistry) PMID:8978057; 3 more
- Taf10 (TBP-associated factor 10): (embryonic stage 6, immunohistochemistry) PMID:10669741; (embryonic stage 8, immunohistochemistry) PMID:10669741; 2 more
- ths (thisbe): (embryonic stage 6, in situ reporter) PMID:15075295; (embryonic stage 7, in situ reporter) PMID:15075295; 5 more
- tkv (thickveins): (embryonic stage 10, RNA in situ) PMID:8044839; (embryonic stage 5, RNA in situ) PMID:8044838; 1 more
- tld (tolloid): (embryonic stage 11, in situ reporter) PMID:8264640
- Tm1 (Tropomyosin 1): (embryonic stage 11, in situ reporter) PMID:7958428; (embryonic stage 11, RNA in situ) PMID:7958428
- Tom (Twin of m4): (embryonic stage 11, RNA in situ) PMID:11044604; (embryonic stage 11, northern) PMID:10662650; 6 more
- ttk (tramtrack): (embryonic stage, in situ reporter) PMID:9409832; (embryonic stage 10, RNA in situ) PMID:2104801; 2 more
- twi (twist): (embryonic stage 12, in situ reporter) PMID:21900268; (embryonic stage 5, immunohistochemistry) PMID:1884999; 1 more
- Ubx (Ultrabithorax): (embryonic stage, in situ reporter) PMID:1356761; (gastrula stage, in situ reporter) PMID:1356761; 27 more
- vg (vestigial): (late extended germ band stage, RNA in situ) PMID:1752439; (embryonic stage 15, RNA in situ) PMID:1752439; 6 more
- vn (vein): (embryonic stage 5, in situ reporter) PMID:15128669; (embryonic stage 7, in situ reporter) PMID:15128669; 2 more
- vnd (ventral nervous system defective): (embryonic stage 5, in situ reporter) PMID:15128669
- vvl (ventral veins lacking): (embryonic stage, RNA in situ) PMID:1673230; (embryonic stage 10, in situ reporter) PMID:22174086; 5 more
- wg (wingless): (third instar larval stage, immunohistochemistry) PMID:11740944; (embryonic stage 10, immunohistochemistry) PMID:12163411; 1 more
- Wnt4 (Wnt oncogene analog 4): (embryonic stage, RNA in situ) PMID:7867502
- wun (wunen): (embryonic stage, RNA in situ) PMID:8985246
- zld (zelda): (embryonic stage 11, RNA in situ) PMID:22537497; (embryonic stage 12, RNA in situ) PMID:22537497

Identifier: FBbt:00000111
Parent terms: is a germ layer
Child terms with annotated genes: anterior ectoderm (440); mesectoderm (138); neurogenic region (438); trunk ectoderm (863); somatic cell of ectoderm (38)
